Organism: Sus scrofa
Source: miEAA, miRBase Chromosomes precursor

microRNAs (28):
- ssc-mir-10a
- ssc-mir-132
- ssc-mir-142
- ssc-mir-144
- ssc-mir-152
- ssc-mir-193a
- ssc-mir-195
- ssc-mir-196a-1
- ssc-mir-21
- ssc-mir-212
- ssc-mir-324
- ssc-mir-338
- ssc-mir-365-2
- ssc-mir-378-2
- ssc-mir-423
- ssc-mir-451
- ssc-mir-454
- ssc-mir-497
- ssc-mir-6516
- ssc-mir-744
- ssc-mir-9784-1
- ssc-mir-9784-2
- ssc-mir-9788-1
- ssc-mir-9788-2
- ssc-mir-9828-1
- ssc-mir-9828-2
- ssc-mir-9828-3
- ssc-mir-9853-1

microRNA set: Chromosome 12
